# ureter maturation (GO:0035799)

Organism: Homo sapiens
Source: miEAA, GO Annotations indirect mature

microRNAs (28):
- hsa-miR-4688
- hsa-miR-744-5p
- hsa-miR-423-5p
- hsa-miR-1321
- hsa-miR-4697-5p
- hsa-miR-7106-5p
- hsa-miR-3184-5p
- hsa-miR-2277-5p
- hsa-miR-6721-5p
- hsa-miR-4488
- hsa-miR-1237-5p
- hsa-miR-4739
- hsa-miR-4270
- hsa-miR-570-3p
- hsa-miR-6754-5p
- hsa-miR-6805-5p
- hsa-miR-5090
- hsa-miR-4756-5p
- hsa-miR-4763-3p
- hsa-miR-3148
- hsa-miR-766-5p
- hsa-miR-4441
- hsa-miR-6775-5p
- hsa-miR-6729-5p
- hsa-miR-1207-5p
- hsa-miR-4649-5p
- hsa-miR-486-3p
- hsa-miR-6743-5p
